Organism: Homo sapiens
Source: Harmonizome dataset PFOCR Pathway Figure Associations 2023
Set type: pathway

Genes (7):
- GSK3B (glycogen synthase kinase 3 beta)
- CDK4 (cyclin dependent kinase 4)
- ATM (ATM serine/threonine kinase)
- CDT1 (chromatin licensing and DNA replication factor 1)
- CDK2 (cyclin dependent kinase 2)
- MTOR (mechanistic target of rapamycin kinase)
- CDK6 (cyclin dependent kinase 6)

Set: PMC3037747__F2
Cyclin D1, at the center of MCL pathogenesis (Pathway Figure Optical Character Recognition, )
Study: PMC3037747
Link: https://pfocr.wikipathways.org/figures/PMC3037747__F2.html
